Organism: Drosophila melanogaster
Source: FlyEnrichr library GO Biological Process GeneRIF
Set type: genes linked to the term through PubMed papers that mention both

Genes (10):
- Notum (notum)
- beat-Ia (beaten path Ia)
- wg (wingless)
- up (upheld)
- mir-305 (mir-305 stem loop)
- Sidpn (similar to Deadpan)
- mir-9a (mir-9a stem loop)
- MCU (Mitochondrial calcium uniporter)
- park (parkin)
- ari-1 (ariadne 1)

Gene set: muscle organ development (GO:0007517)
